Organism: Homo sapiens
Source: Harmonizome dataset COMPARTMENTS Text-mining Protein Localization Evidence Scores
Set type: cellular component
Association: protein-cellular component associations from automated text-mining of biomedical literature
Measurement: association by text-mining

Genes (20):
FTL, FTH1, HHIPL2, TFRC, TF, SLC40A1, CYBRD1, HAMP, HFE, TFR2, HHIP, LTF, MYOF, ARL6IP5, SERPINA1, RRM2, IL2RA, HP, HPR, CD163

Gene set: intracellular ferritin complex
A ferritin complex located in the cell. Intracellular ferritin complexes contain 24 subunits, in a mixture of L (light) chains and H (heavy) chains. (Gene Ontology, GO_0008043)
